Set: AMER1 mutants destabilize the destruction complex
Species: Homo sapiens
Database: Harmonizome dataset Reactome Pathways 2014
Link: http://www.reactome.org/PathwayBrowser/#/R-HSA-4839748
Set type: pathway

Genes (82):
- PSME2 (proteasome activator subunit 2)
- PSMB4 (proteasome 20S subunit beta 4)
- HDAC1 (histone deacetylase 1)
- PPP2R5A (protein phosphatase 2 regulatory subunit B'alpha)
- PSMB10 (proteasome 20S subunit beta 10)
- TLE2 (TLE family member 2, transcriptional corepressor)
- PSMC1 (proteasome 26S subunit, ATPase 1)
- CUL1 (cullin 1)
- AXIN1 (axin 1)
- PSMB7 (proteasome 20S subunit beta 7)
- RBX1 (ring-box 1)
- PSMD10 (proteasome 26S subunit, non-ATPase 10)
- PSMB3 (proteasome 20S subunit beta 3)
- BTRC (beta-transducin repeat containing E3 ubiquitin protein ligase)
- PSMD13 (proteasome 26S subunit, non-ATPase 13)
- PSMB8 (proteasome 20S subunit beta 8)
- CTBP2 (C-terminal binding protein 2)
- PPP2R5C (protein phosphatase 2 regulatory subunit B'gamma)
- TLE1 (TLE family member 1, transcriptional corepressor)
- PSMB9 (proteasome 20S subunit beta 9)
- PSMD14 (proteasome 26S subunit, non-ATPase 14)
- FRAT1 (FRAT regulator of Wnt signaling pathway 1)
- PSMC5 (proteasome 26S subunit, ATPase 5)
- PSMC6 (proteasome 26S subunit, ATPase 6)
- PSMF1 (proteasome inhibitor subunit 1)
- UBB (ubiquitin B)
- PPP2R5D (protein phosphatase 2 regulatory subunit B'delta)
- PPP2R1B (protein phosphatase 2 scaffold subunit Abeta)
- PSMA2 (proteasome 20S subunit alpha 2)
- PPP2CB (protein phosphatase 2 catalytic subunit beta)
- GSK3B (glycogen synthase kinase 3 beta)
- AMER1 (APC membrane recruitment protein 1)
- TCF7L2 (transcription factor 7 like 2)
- UBA52 (ubiquitin A-52 residue ribosomal protein fusion product 1)
- PSME1 (proteasome activator subunit 1)
- FRAT2 (FRAT regulator of Wnt signaling pathway 2)
- PSME3 (proteasome activator subunit 3)
- PSMC2 (proteasome 26S subunit, ATPase 2)
- PSMD7 (proteasome 26S subunit, non-ATPase 7)
- CTNNB1 (catenin beta 1)
- PSMC3 (proteasome 26S subunit, ATPase 3)
- TLE4 (TLE family member 4, transcriptional corepressor)
- PSMB2 (proteasome 20S subunit beta 2)
- PSMA1 (proteasome 20S subunit alpha 1)
- PSMD2 (proteasome 26S subunit ubiquitin receptor, non-ATPase 2)
- PPP2R5E (protein phosphatase 2 regulatory subunit B'epsilon)
- PSMD5 (proteasome 26S subunit, non-ATPase 5)
- PPP2CA (protein phosphatase 2 catalytic subunit alpha)
- UBC (ubiquitin C)
- PSMA7 (proteasome 20S subunit alpha 7)
- PSMB5 (proteasome 20S subunit beta 5)
- PSMD1 (proteasome 26S subunit, non-ATPase 1)
- PSMC4 (proteasome 26S subunit, ATPase 4)
- PSME4 (proteasome activator subunit 4)
- LEF1 (lymphoid enhancer binding factor 1)
- SKP1 (S-phase kinase associated protein 1)
- PSMA6 (proteasome 20S subunit alpha 6)
- PSMA8 (proteasome 20S subunit alpha 8)
- TCF7 (transcription factor 7)
- PSMB11 (proteasome subunit beta 11)
- CSNK1A1 (casein kinase 1 alpha 1)
- PSMD8 (proteasome 26S subunit, non-ATPase 8)
- PSMB1 (proteasome 20S subunit beta 1)
- PSMD12 (proteasome 26S subunit, non-ATPase 12)
- PSMA3 (proteasome 20S subunit alpha 3)
- TLE5 (TLE family member 5, transcriptional modulator)
- PSMD6 (proteasome 26S subunit, non-ATPase 6)
- RPS27A (ribosomal protein S27a)
- PPP2R5B (protein phosphatase 2 regulatory subunit B'beta)
- PSMA5 (proteasome 20S subunit alpha 5)
- PSMD11 (proteasome 26S subunit, non-ATPase 11)
- PSMD9 (proteasome 26S subunit, non-ATPase 9)
- TCF7L1 (transcription factor 7 like 1)
- AXIN2 (axin 2)
- APC (APC regulator of Wnt signaling pathway)
- PSMD4 (proteasome 26S subunit ubiquitin receptor, non-ATPase 4)
- CTBP1 (C-terminal binding protein 1)
- PSMB6 (proteasome 20S subunit beta 6)
- PSMA4 (proteasome 20S subunit alpha 4)
- PSMD3 (proteasome 26S subunit, non-ATPase 3)
- PPP2R1A (protein phosphatase 2 scaffold subunit Aalpha)
- TLE3 (TLE family member 3, transcriptional corepressor)
